# pyridoxamine phosphate oxidase activity

Organism: Rattus norvegicus
Source: Gene Ontology annotations
Aspect: molecular function
Evidence codes: IBA biological aspect of ancestor; IDA direct assay; IEA electronic annotation; ISO sequence orthology

Catalysis of the reaction: pyridoxamine 5'-phosphate + H2O + O2 = pyridoxal 5'-phosphate + NH4+ + H2O2. This activity can also oxidize pyridoxine 5'-phosphate to pyridoxal 5'-phosphate + H2O2.

Genes annotated directly (1):
- Pnpo (pyridoxamine 5'-phosphate oxidase): enables, IDA PMID:9601034; IEA; IBA; ISO

Identifier: GO:0004733
Parent terms: is a oxidoreductase activity, acting on the CH-NH2 group of donors, oxygen as acceptor
